negative regulation of protein kinase activity by regulation of protein phosphorylation
Mus musculus, miEAA, miRPathDB GO Biological process mature

microRNAs (3):
- mmu-miR-1a-3p
- mmu-miR-206-3p
- mmu-miR-222-3p
